microRNA set: positive regulation of protein insertion into mitochondrial membrane involved in apoptotic signaling pathway
Species: Homo sapiens
Database: miEAA, miRPathDB GO Biological process mature

microRNAs (24):
hsa-miR-125a-5p, hsa-miR-135a-5p, hsa-miR-193a-3p, hsa-miR-193b-3p, hsa-miR-203a-3p, hsa-miR-205-5p, hsa-miR-21-5p, hsa-miR-214-3p, hsa-miR-223-3p, hsa-miR-29a-3p, hsa-miR-29b-3p, hsa-miR-29c-3p, hsa-miR-30a-3p, hsa-miR-30a-5p, hsa-miR-30e-3p, hsa-miR-33a-5p, hsa-miR-33b-5p, hsa-miR-34a-5p, hsa-miR-3606-3p, hsa-miR-5003-5p, hsa-miR-513a-3p, hsa-miR-513c-3p, hsa-miR-5587-3p, hsa-miR-892b
